# GINGEROL

Organism: Homo sapiens
Source: Probes & Drugs

Targets (7):
- CYP1A2 (cytochrome P450 family 1 subfamily A member 2): biochemical pActivity 4.72
- CYP2B6 (cytochrome P450 family 2 subfamily B member 6): biochemical pActivity 4.39
- CYP2C19 (cytochrome P450 family 2 subfamily C member 19): biochemical pActivity 4.73
- CYP2C8 (cytochrome P450 family 2 subfamily C member 8): biochemical pActivity 4.66
- CYP2C9 (cytochrome P450 family 2 subfamily C member 9): biochemical pActivity 4.73
- CYP3A4 (cytochrome P450 family 3 subfamily A member 4): biochemical pActivity 4.43
- TRPA1 (transient receptor potential cation channel subfamily A member 1): activator, agonist
